Organism: Homo sapiens
Source: Harmonizome dataset COSMIC Cell Line Gene CNV Profiles
Set type: cell line
Association: gene-cell line associations by copy number variation of gene across cell lines
Measurement: copy number variation by microarray

High copy number (788):
PAIP2 OR4D11 OR4D10 CBLIF LYSMD4 PCDHA2 PCDHA3 PCDHB18P OR5B17 SNORA74A PCDHA1 ZFP91 PCDHA10 LPXN SLC35A4 PURA CD14 DND1 OR5B3 OR5B2 OR10V2P OR4D6 TCN1 STING1 PROB1
MS4A3 OR5B12 HARS2 PCDHA11 PCDHA12 PCDHB11 TMCO6 PCDHB10 PCDHB16 SNHG4 PCDHB15 APBB3 ANKHD1 DNM1P46 ZFP91-CNTF OR5B21 HARS1 SRA1 PCDHB12 PCDHB13 PCDHA13 UBE2D2 PCDHA6 MRPL16 PCDHA7
PCDHA4 PCDHA5 GLYATL1 GLYATL2 ZNF253 PCDHB14 CNTF DNAJC18 PCDHAC2 OR6Q1 PCDHB2 PCDHB17P PCDHB1 PCDHB7 MATR3 PCDHB6 STX3 VTRNA1-3 SPATA24 PCDHB3 PCDHB8 VTRNA1-1 PCDHAC1 PCDHB19P HBEGF
ANKHD1-EIF4EBP3 IK SLC4A9 GLYAT CYSTM1 PCDHB9 MEF2A PFDN1 OR10V1 PSD2 ZNF93 PCDHB4 EIF4EBP3 NDUFA2 ZMAT2 NRG2 OR4D9 CXXC5 ECSCR WDR55 VTRNA1-2 PCDHB5 SLC23A1 IGIP MZB1
PEX16 MIR3160-1 ARHGAP1 DDB2 OR10Q1 SLC39A13 PRKXP1 CERS3 F2 PHF21A MIR3160-2 CRY2 FREY1 PSMC3 OR10W1 ZNF506 FAM180B ARFGAP2 LINC02716 ZNF486 MAPK8IP1 ALDH1A3 ADAMTS17 AGBL2 MADD
ZNF408 FNBP4 MIR4688 CHRM4 ATG13 MYBPC3 DGKZ RAPSN OR9Q2 OR9Q1 NDUFS3 ZNF90 OSBP CREB3L1 NR1H3 CELF1 OR9I1 OR4F4 MTCH2 C1QTNF4 PTPMT1 SPI1 OR1S2 TCERG1 LARGE2
ASB7 MIR3162 OR1S1 KBTBD4 SLC35C1 ACP2 SPATA41 LINS1 POU4F3 ZNF682 PATL1 PACSIN3 MDK OR4F13P NUP160 CLCNKB CLCNKA LRP4 LRRK1 SZRD1 CPLANE2 FBLIM1 TMEM82 HSPB7 LRP4-AS1
DDI2 NECAP2 CSTPP1 SNORD67 FBXO42 CROCCP3 RBM27 SRARP ZBTB17 UQCRHL ARHGEF19 CKAP5 SLC25A34 AGMAT MIR5582 FAM131C SPATA21 PLEKHM2 OR4F6 PCSK6 OR4F15 KAZN TMEM51 OR5AK2 TMEM51-AS1
LARS1 TM2D3 PLAC8L1 TARS3 SH3RF2 ERV3-1 ZNF92 CCT6A3P ZNF273 ZNF138 ZNF117 LOC100128885 ZNF107 TPBGL NEU3 PPME1 ARRB1 MIR326 TMEM243 P4HA3 ASIP SLCO2B1 MIR4755 RALY TP53TG1
DMTF1 OR2AT4 EIF2S2 SACK1C ABCB4 GDF5-AS1 PROCR GDF5 XRRA1 CEP250 CST11 ZNF804B PGM2L1 NXT1 CROT TEX47 CSTL1 MMP24 C20orf173 GDPD4 MMP24OS GZF1 TENM4 NAPB SPCS2
ELAPOR2 EIF6 RUNDC3B SLC25A40 KCTD14 ALG8 GRM3 ABCB1 EDEM2 THRSP NDUFC2 PAK1 KCTD21 TRPC4AP NDUFC2-KCTD14 DBF4 USP35 MIR499B AHCY MIR499A NARS2 GSS POLD3 AAMDC KCNE3
MYH7B STEAP4 CLNS1A AQP11 GAB2 SRI RSF1 ACSS2 LIPT2 HMGB3P1 NCOA6 DYNLRB1 TP53INP2 MAP1LC3A TOMM34 MIR644A GGT7 ADAM22 GTSF1L ADA KCNK15 OSER1 CCN5 IFT52 RIMS4
JPH2 PIGU YWHAB ITCH OSER1-DT MYBL2 PABPC1L R3HDML TTPAL GDAP1L1 LINC01620 MIR3646 SNORA67 HNF4A TOX2 FITM2 SERINC3 PKIG SNORD56 ZNF826P ZNF737 ESPNP PCDHA9 FLI1 MST1L
ETS1 KCNJ5-AS1 ZNF676 TP53AIP1 ZNF257 KCNJ1 ARHGAP32 KCNJ5 FAM111A PRDM10 FAM111B APLP2 ADAMTS8 BARX2 OR8B8 OR8D2 LOC283194 OR6T1 OR5AN1 FYRD1 OR10D3 ESAM SORL1 OR6M1 CCDC15
PANX3 ZBTB16 RBM7 NXPE1 NXPE2 NXPE4 OR8D4 SC5D REXO2 OR8B12 DTX4 BLID OR6X1 OR8B4 OR8B2 LINC02873 NFRKB PCDHA8 PRDM10-DT MIR100 OR8D1 OR8A1 OR10G7 OR10S1 HEPN1
OR8G2P VWA5A MSANTD2 OR5A2 OR5A1 NNMT TMEM45B OR10G4 MPEG1 OR8G1 ADAMTS15 OR4D5 HTR3A SIAE HEPACAM ZNF202 MIRLET7A2 VSIG2 OR10G8 SNX19 OR8B3 NRGN OR10G9 ROBO3 C11orf71
SPA17 TECTA ST14 MIR125B1 ZBTB44 TMEM225 TBCEL ROBO4 CROCC ZNF728 ZNF99 ZNF730 ZNF492 AMBRA1 ZNF91 HARBI1 ZNF724 ZNF98 ZNF729 CADM1 ZNF208 ZNF100 MIR100HG HSPA8 OPCML
LOC641367 NTM LINC00664 LOC341056 HTR3B GRAMD1B ZNF430 ZNF431 CROCCP2 PTPRJ MIR4493 OR4C3 OR4S1 ZNF43 PANX1 MTNR1B MED17 ZNF714 ZNF85 OR7E2P OR4X2 CLMP IZUMO1R ZNF493 PRSS23
ZNF708 SLC36A4 ZNF738 HEPHL1 OR4C45 LOC100506368 GRIK4 ZNF429 TMEM135 OR4B1 MST1P2 FZD4 BSX VSTM5 OR4X1 PAFAH1B2 OR4A47 SCN3B SIDT2 CPXCR1 UBASH3B LOC646813 MIR3675 EFHD2 SNORA18
DEUP1 CEP295 EPHA2 SPEN-AS1 GPR83 PIWIL4 OR4C46 ANKRD49 CELA2A BKGD CASP9 SMCO4 MIR1304 USP28 DNAJC16 TAF1D CLDN25 ZW10 MRE11 FUT4 CELA2B NBPF1 CRTAM JHY SNORA8
AMOTL1 ZNF626 MTMR2 SIK3 CTRC SPEN ZNF66 OR4A5 SPATA19 TMPRSS5 SCARNA9 FAM76B CEP57 LOC642414 TRIM49 LOC441601 ZNF254 ME3 GRM5 CCDC81 HIKESHI TRIM48 TRIM53AP ZNF675 EED
GRM5-AS1 ZNF726 HAVCR1P1 KDM4D CWC15 CHORDC1 TRIM64 MIR1260B RAB38 KDM4E NCAM1 OR5M1 DRD2 OR5M3 OR5M9 ANKK1 MIR4490 OR5T2 OR5T3 OR5T1 OR8H1 SRSF8 TRIM77 ENDOD1 OR8U3
OR5AP2 FHAD1 TRIM49D2 OR8J1 NOX4 FOLH1B OR5AR1 NAALAD2 CASP4 OR5M11 OR5M10 TRIM64C TRIM64B MIR4301 JRKL SESN3 FOLH1 TEX12 AASDHPPT BCO2 TRIM49C TRIM49B JRKL-AS1 PTS IL18
TTC12 TYR OR5M8 UBTFL1 KBTBD3 OR8K1 OR8K3 MIR5692A1 CCDC82 OR4C11 RPSA2 CREBZF TRIM51HP TMEM126A PICALM ZNF681 ARHGAP20 LOC440040 FDXACB1 OR10AG1 LOC643733 OR5D16 CTSC OR4A16 OR7E5P
OR4A15 TRIM51 TMEM126B OR9G4 OR5D18 OR5D13 OR5D14 OR9G9 FAT3 MAML2 CASP12 OR8U8 OR5W2 OR5I1 SDHD OR4C12 FDX1 OR4C13 CCDC83 CCDC89 MSANTD4 TIMM8B SYTL2 OR5L2 CASP5
OR5L1 OR5F1 OR5J2 CARD17P CARD18 CUL5 ACAT1 POU2AF1 CARD16 GUCY1A2 DIXDC1 LOC643923 CRYAB CWF19L2 OR8J3 ALKBH8 SLN FAM181B SLC35F2 LOC100132078 OR8K5 CASP1 GRIA4 OR5AS1 HSPB2-C11orf52
OR8I2 POU2AF2 NKAPD1 CFAP68 DLAT ELMOD1 OR8H3 ALG9 RAB39A PPP2R1B HOATZ HSPB2 LAYN BTG4 MIR34B OR4C16 PIH1D2 OR4C15 OR8H2 MIR34C NPAT ATM ZC3H12C C11orf65 PRCP
POGLUT3 MIR4491 C11orf87 CCDC90B PCF11 EXPH5 RDX MIR4693 SIK2 ANKRD42 DLG2 DDX10 RAB30 MIR4300 DDI1 SNORA70E LOC284788 LINC00656 FOXA2 C2CD3 LINC00261 SSTR4 CD93 PDGFD THBD
SNORD5 MIR708 MIR5579 SEMA3D CHRDL2 CNTN5 RNF169 ARHGAP42 MIR4696 TRPC6 PGR LOC101054525 MIR3920 MMP12 MMP10 MMP8 MMP13 MMP27 ANGPTL5 WTAPP1 MMP3 DYNC2H1 DCUN1D5 MMP1 FGD4
CEP126 BIRC3 BIRC2 YAP1 CFAP300 RESF1 MMP7 MMP20 TMEM123 H3-5 RNU6-78P DENND5B-AS1 ETFBKMT PKP2 SYT10 AMN1 DNM1L INTS4 DENND5B TSPAN11 DDX11 BICD1 DDX11-AS1 YARS2 OVOS2P
TMTC1 SINHCAF FLJ13224 LINC00941 SNORA75 CAPRIN2 FAR2 OVCH1 ERGIC2 OVCH1-AS1 IPO8 REP15 CCDC91 KLHL42 MRPS35 MANSC4 PTHLH PPFIBP1 SMCO2 MED21 TM7SF3 FGFR1OP2 C12orf71 BMAL2 STK38L
INTS13 MIR920 SSPN ITPR2 LINC00477 SOX5 LINC02909 BCAT1 IRAG2 ETFRF1 DNAI7 SNORA40 KRAS

Low copy number (3):
RHD, CFHR3, CFHR1

Set: NCI-H727
disease: carcinoid (Cell Line Ontology, CLO_0008111)
